Organism: Homo sapiens
Source: Harmonizome dataset DisGeNET Gene-Disease Associations
Set type: disease
Association: gene-disease associations curated from genetic association studies
Measurement: genetic association by data aggregation from genome-wide association and other genetic association studies

Genes (26):
APC, ATF1, BCOR, CCNB3, CD38, CD99, CIC, CRTC1, DUX4, ETV1, ETV4, ETV5, EWSR1, FOXO4, FUS, MGA, MSH6, MXD4, NFATC2, NUTM1, NUTM2B, PATZ1, PAX7, PHOX2B, SMARCB1,
YWHAE

Gene list: Round Cell Sarcoma
Link: https://www.disgenet.org/browser/0/1/0/C0553581
